# NONHSAG001563

Organism: Homo sapiens
Source: miEAA, NPInter precursor

microRNAs (2):
hsa-mir-196a-2 hsa-mir-98
